Organism: Mus musculus
Source: Enrichr library Allen Brain Atlas
Set type: genes expressed above or below the brain average in a brain structure
Resource: http://www.brain-map.org/

Up-regulated or higher (301):
Pax7, Klhdc7a, Slbp, Anxa2, Mrpl10, Ccdc68, Osbpl1a, Pax8, Mc4r, Atp4a, Pth1r, Eif3f, Pigz, Asb12, Parp16, Cd151, Adamts14, Tti2, Veph1, Ufsp2, Mmrn2, Adora3, Tacr2, Zfp1, Mmgt1,
Myc, Cxcl16, Zbtb1, TAS2R60, Slc35h1, Adam7, Utp6, Trpv6, Golt1b, Lin54, ZNF804B, Krt13, KIAA0430, C11ORF73, Or13g1, Mrap2, Adamts3, Mrm3, Usp8, Zfp654, Plekhn1, Mrpl19, Il1rl2, Lsm4, Rtn2,
Rnaseh2a, Ubr1, B3galt5, Col14a1, Neurog3, Nod1, Bicdl1, Flt1, Arl9, Glb1l3, Shroom2, Tyw2, Hoxa2, Scaper, Trim72, 2510039O18Rik, Pikfyve, Clu, Snx19, Blmh, Jakmip2, Gstm3, Ing1, Adam9, Acad9,
Btbd16, Sit1, Dmxl1, Tyms, ZNF444, Rnd2, Sox11, Crebl2, Cdk2ap1, Atad2b, Fbxo5, Pstpip2, Tmprss5, Slco1c1, C8ORF59, Slc6a16, Dgcr2, Dusp28, Znhit1, Aph1a, Pigo, Rbms1, Cables2, Alkbh6, Lipe,
Asb14, Tekt5, Nrl, Farsb, Ublcp1, Exosc1, Chrm2, Rrm1, Alms1, Pax2, Etv3, Galr2, Cavin1, Mafk, Elovl6, Lyzl6, Glra4, Vip, Dtd1, Rab32, Gpr157, Surf2, Pigx, Nynrin, Thtpa,
Rgs10, Gpr143, Atic, Galnt12, Spata9, Wdr81, C9ORF173, Ttc9c, Slc9d1, Pstk, Ttbk2, Wnt2b, Mrpl20, Rwdd2a, Mthfsd, Spast, Pnpla6, Tmem80, G0s2, Tdrd1, Itgax, Urb2, Gsdme, Gbx2, Kcna7,
Klhl24, Gadd45gip1, N4bp2, Pofut2, Ghsr, Glis2, SLC22A24, Rfk, Ogg1, Ghrh, C5ORF28, Hmx1, Or13a1, Aanat, Mfsd1, Itpr2, Lpin1, Kcnj1, Tsc22d4, Rdx, Gtf3a, Gpr63, Pms1, Msh2, Tlr5,
Fgf20, Tagln2, Nr2c2ap, Nt5c1b, Hoxc11, Dcaf15, Myo1a, Nherf2, Gne, Pnkd, Idua, Siah3, Hmgxb3, Bphl, Msgn1, C15ORF43, Aspg, Btnl9, Slc25a25, Plxdc1, Cblif, Dipk1a, Ephb2, Vdac3, G6pc2,
Nccrp1, C8ORF74, Scamp3, Vwa2, Lysmd1, Slc25a40, Comtd1, Nek3, Mrgprf, Sfmbt1, Nfyc, Gja3, Lsp1, Slc4a8, ZNF519, Klf1, Pkp1, Hoxc4, Ociad1, Cpne1, Nr1h2, Tcirg1, Rbm11, Alkbh4, Lats1,
Eif4b, Dcun1d4, Or51s1, Atp1b4, Fam169a, Snapc5, Lsm3, Creb3l2, Dnmt3a, Jak3, Nkrf, Rpap1, Gfus, Hjurp, Coq3, Scgb3a1, Agap1, Ube2r2, Gimap1-gimap5, Ptcd2, Cln8, Mpp1, Timm17a, Eaf1, Sdr39u1,
Pam16, Smad6, Cep164, Mrps22, Trarg1, Gsdmd, Kcnj13, Dmbx1, Odf1, Slc11a2, Chpf, Tm2d1, Tigd4, Ptprcap, Plcb3, Mbnl1, Angptl2, Sv2c, Mto1, Lrsam1, Steap4, Cdkl4, Ptprm, Dnajc25, Aen,
Wdr5b, Dscc1, Gmpr, Kcnd1, Tubb4a, Flt4, Aste1, Cyp7a1, Scamp1, Qtrt2, Atp5mf, Als2cl, Srprb, Zfp618, Eppk1, Elovl2, Rnf168, Nipal1, Adam32, LOC390937, Ido1, Acbd3, Eif5, Kazald1, Scarb1,
Fastkd1

Down-regulated or lower (300):
Ada, Adnp2, Agbl5, AKR1C4, Akt2, Alas1, Aldh6a1, Alg3, Alkbh1, Alkbh7, Anapc16, Ang, Ankk1, Ano1, Anpep, Ap4m1, Apip, Apof, Apold1, Araf, Arid1b, Armc5, As3mt, Aspn, Atg13,
Atpsckmt, Aup1, Bsx, Btg2, C10ORF32, C17ORF98, C1ORF189, C1ORF54, C1qc, C1QTNF9B, C21ORF62, C8g, C8ORF76, Cabp5, Capg, Casp7, Ccbe1, Ccdc28a, Ccl25, Ccng1, Ccnyl1, Cd300e, Cdca3, Ces4a, Cfb,
Cfi, Chd1, Chd3, Chsy1, Cldn18, Cldn8, Cnga4, Cnot6l, Col22a1, Cpne7, Crip1, Crym, Ctsg, Cwf19l1, Cxcl12, Cxcr1, Cybb, Cyp17a1, Cyp7b1, Cyyr1, Dctpp1, Dgkg, Dnajc4, Dnase1l3, Dolk,
Ect2, Eef1g, Egfl7, Eif4ebp1, Enox1, Epcam, Epor, Ext2, F3, Fah, Fam180a, Fblim1, Fcgr2b, Fcsk, Fermt1, Fgf3, Fmo1, Fndc8, Fos, Frmpd2, Fxyd1, Gnpat, Gpr132, Gpr146, Gpr15,
Gpr20, Gpr26, Gprasp3, Grm6, Gsg1, Hacl2, Hk3, Hmgcs2, Icos, Ifit1bl2, Ifitm3, Ift38, Igfbp1, Il5, Ilk, Inmt, Inpp1, Kcng3, KIF4A, Kmo, Kmt5b, Krt15, Krtcap3, Lama4, Lefty2,
Lix1, Llgl2, LOC102288414, LOC730159, Lpo, Lrit1, Lrp4, Lrrc3b, Lsr, Lyg1, Lyplal1, Lyrm2, Lysmd3, Lzic, Macroh2a1, Mad2l2, Mageh1, Maob, Marcksl1, Matn4, Mcfd2, Mcm3, Med6, Mettl8, Mis12,
Mmp12, Mrpl14, Mrps16, Msl1, Myf6, Myod1, Myom3, Nadsyn1, Ncoa3, Nedd8, Nipal2, Nlrp2, Nox4, Nr2f1, Nr3c1, Nrap, Nubp2, Nupr1, Oip5, Or52i2, OR5J2, Osbpl3, Osgep, Pank1, Parp8,
Pck1, Pdx1, Pdzd4, Peli1, Pigyl, Plac1, Plb1, Plek2, Pm20d2, Pnliprp2, Polr1g, Polr3f, Pprc1, Prr14, Prrc1, Psme1, Ptk2, Ptpn7, Rad51c, Rai14, Rars2, Rassf1, Rbpms, Rc3h1, Rdh5,
Rgr, Rgs20, Rhbdl1, Rhobtb2, Ring1, Ripor2, Rnase13, Rnasek, Rnpc3, Rpl11, Rsbn1, Rtl6, Rtp2, Sap30bp, Sar1a, Sardh, Scarf1, Sdccag8, Sec63, Sectm1b, Sell, Sergef, SERPINA1, Sh3yl1, Shisa2,
Shmt1, Slc12a7, Slc1a3, Gda, Slc25a35, Slc26a11, Slc26a7, Slc34a3, Slc35f4, Slc4a1ap, Slc6a20b, Smagp, Snai1, Snrnp70, Snx33, Spag8, Spata2, Srpx2, Ssr3, Sytl4, Taar6, Tafa3, Tagap, Tbc1d21, Tdp1,
Tecpr1, Tent5b, Tex9, Tgfb1, Tmem119, Tmem154, Tmem168, Tmem236, Tmem237, Tmem82, Tmprss11e, Tpd52, Tpsg1, Trappc9, Trp53rkb, Trps1, Tsku, Ttll6, Txndc2, Ube2h, Ube2t, Ucma, Ugt2a2, UGT2B7, Upk3a,
Utp23, Vps54, Vwa3a, Wdr5, Wipf1, Wls, Xpo1, Xrcc4, Xylt2, Zbtb39, Zbtb8a, Zbtb8b, Zfp346, Zfp354a, Zfp92, Zfpl1, Zic2, Zkscan17, ZNF644, ZNF648, ZNF7, ZNF91, Znrf4, Zpbp, Zxdc

Gene list: intermediate stratum of r7Tr
